GO term: regulation of behavior
Species: Homo sapiens
Database: Gene Ontology annotations
Description: Any process that modulates the frequency, rate or extent of behavior, the internally coordinated responses (actions or inactions) of whole living organisms (individuals or groups) to internal or external stimuli.
Identifier: GO:0050795
Synonyms: regulation of behaviour
Parent terms: is a regulation of multicellular organismal process
Regulates: regulates behavior
Child terms with annotated genes: regulation of circadian sleep/wake cycle (24); positive regulation of behavior (30); negative regulation of behavior (17); regulation of feeding behavior (37); regulation of locomotion involved in locomotory behavior (5); regulation of locomotor rhythm (2); regulation of grooming behavior (3); regulation of behavioral fear response (12)
Aspect: biological process
Evidence codes: IDA direct assay; IEA electronic annotation; IMP mutant phenotype; ISS sequence or structural similarity

Genes annotated directly (7):
- CCL3 (C-C motif chemokine ligand 3): involved in, IDA PMID:20167378
- MBD5 (methyl-CpG binding domain protein 5): involved in, IMP PMID:23587880
- RELN (reelin): involved in, ISS; IEA
- AIM2 (absent in melanoma 2): involved in, ISS; IEA
- HOXA1 (homeobox A1): involved in, IDA PMID:16155570
- HTR2B (5-hydroxytryptamine receptor 2B): involved in, IMP PMID:21179162; IEA
- AHI1 (Abelson helper integration site 1): involved in, ISS

Genes annotated directly: involved in, IEA (5):
BAIAP3, HTR1A, HTR1B, HTR1D, MDK

Further genes annotated to more specific terms (75):
- ADA (adenosine deaminase)
- ADORA1 (adenosine A1 receptor)
- ADORA2A (adenosine A2a receptor)
- ADRB1 (adrenoceptor beta 1)
- AGRP (agouti related neuropeptide)
- APOE (apolipoprotein E)
- CARTPT (CART prepropeptide)
- CFAP20 (cilia and flagella associated protein 20)
- CHRNB2 (cholinergic receptor nicotinic beta 2 subunit)
- CNTNAP4 (contactin associated protein family member 4)
- CRH (corticotropin releasing hormone)
- CSF2 (colony stimulating factor 2)
- DLG4 (discs large MAGUK scaffold protein 4)
- DRD1 (dopamine receptor D1)
- DRD2 (dopamine receptor D2)
- EIF2AK4 (eukaryotic translation initiation factor 2 alpha kinase 4)
- EPHB2 (EPH receptor B2)
- FAM237A (family with sequence similarity 237 member A)
- FAM237B (family with sequence similarity 237 member B)
- FXR1 (FMR1 autosomal homolog 1)
- GHRH (growth hormone releasing hormone)
- GHRHR (growth hormone releasing hormone receptor)
- GHRL (ghrelin and obestatin prepropeptide)
- GHSR (growth hormone secretagogue receptor)
- GNAI1 (G protein subunit alpha i1)
- GPR171 (G protein-coupled receptor 171)
- GRIA1 (glutamate ionotropic receptor AMPA type subunit 1)
- GRP (gastrin releasing peptide)
- GRPR (gastrin releasing peptide receptor)
- HCRTR2 (hypocretin receptor 2)
- INS (insulin)
- INSL5 (insulin like 5)
- KCNA2 (potassium voltage-gated channel subfamily A member 2)
- LEPR (leptin receptor)
- MC1R (melanocortin 1 receptor)
- MC3R (melanocortin 3 receptor)
- MC4R (melanocortin 4 receptor)
- MCHR1 (melanin concentrating hormone receptor 1)
- MEF2C (myocyte enhancer factor 2C)
- MTNR1B (melatonin receptor 1B)
- MTOR (mechanistic target of rapamycin kinase)
- NAPEPLD (N-acyl phosphatidylethanolamine phospholipase D)
- NLGN1 (neuroligin 1)
- NMU (neuromedin U)
- NPAS2 (neuronal PAS domain protein 2)
- NPS (neuropeptide S)
- NPSR1 (neuropeptide S receptor 1)
- NPY (neuropeptide Y)
- NPY1R (neuropeptide Y receptor Y1)
- NPY2R (neuropeptide Y receptor Y2)
- NR1D1 (nuclear receptor subfamily 1 group D member 1)
- NR4A3 (nuclear receptor subfamily 4 group A member 3)
- NTSR1 (neurotensin receptor 1)
- OPN3 (opsin 3)
- OPRK1 (opioid receptor kappa 1)
- PARP1 (poly(ADP-ribose) polymerase 1)
- PCSK1N (proprotein convertase subtilisin/kexin type 1 inhibitor)
- PENK (proenkephalin)
- PER3 (period circadian regulator 3)
- PMCH (pro-melanin concentrating hormone)
- POMC (proopiomelanocortin)
- PTGDS (prostaglandin D2 synthase)
- PTGER1 (prostaglandin E receptor 1)
- PYY (peptide YY)
- QRFP (pyroglutamylated RFamide peptide)
- RAG1 (recombination activating 1)
- RETN (resistin)
- SGIP1 (SH3GL interacting endocytic adaptor 1)
- SLC24A4 (solute carrier family 24 member 4)
- STAT3 (signal transducer and activator of transcription 3)
- STRA6 (signaling receptor and transporter of retinol STRA6)
- TACR3 (tachykinin receptor 3)
- UCN (urocortin)
- VPS35 (VPS35 retromer complex component)
- ZFHX3 (zinc finger homeobox 3)
